ABHD5 (Homo sapiens): relations recorded in MSigDB transcription factor motif sets

ABHD5 has its expression controlled by MEIS1; NF1; NRF1.